bed
Homo sapiens, Harmonizome dataset GeneRIF Biological Term Annotations

Set type: biological term
Association: gene-biological term associations from literature-supported statements describing functions of genes
Measurement: association by literature curation

Genes (42):
ANG, ANGPTL4, BDNF, CCL19, CCL20, CD68, CDH1, CLOCK, CRIPTO, CRP, CXCL12, CXCR4, DKK1, FAAH, FLT1, GHRL, GRPR, HLA-F, ICAM1, IL13RA2, IL17A, IL6, KISS1, KISS1R, KLRK1,
MMP9, MTOR, MUC16, NOS1, NOS2, NOS3, PDP1, PLAT, PRLR, RNASE1, ROCK1, RYR1, SHBG, SLC18A2, SOST, TLR4, VEGFA
